protein localization to Golgi apparatus
Mus musculus, Gene Ontology annotations

A process in which a protein is transported to, or maintained in, a location within the Golgi apparatus.

Identifier: GO:0034067
Synonyms: protein localisation in Golgi apparatus; protein localization in Golgi apparatus
Parent terms: is a protein localization to organelle
Child terms with annotated genes: protein retention in Golgi apparatus (3); protein localization to ERGIC (1); protein localization to Golgi membrane (6)
Aspect: biological process
Evidence codes: IBA biological aspect of ancestor; IDA direct assay; IEA electronic annotation; IMP mutant phenotype; ISO sequence orthology; ISS sequence or structural similarity

Genes annotated directly (12):
- Arfrp1 (ARF related protein 1): involved in, IBA; IEA; ISO
- Atg9a (autophagy related 9A): acts upstream of or within, IMP (occurs in fibroblast; has input Sting1) PMID:19926846
- Bicd2 (BICD cargo adaptor 2): involved in, IMP PMID:25962623; IBA; IEA; ISO
- Csnk1d (casein kinase 1, delta): acts upstream of or within, ISO
- Gbp5 (guanylate binding protein 5): involved in, IEA; ISO
- Ift20 (intraflagellar transport 20): acts upstream of or within, ISO
- Optn (optineurin): involved in, IBA; IEA; ISO
- Pacs1 (phosphofurin acidic cluster sorting protein 1): acts upstream of or within, IDA PMID:9695949 | involved in, IBA
- Paqr3 (progestin and adipoQ receptor family member III): acts upstream of or within, ISO PMID:17724343 | involved in, IBA; IEA; ISO
- Rab33b (RAB33B, member RAS oncogene family): involved in, IEA; ISO
- Rab6a (RAB6A, member RAS oncogene family): involved in, ISS
- Sys1 (SYS1 Golgi-localized integral membrane protein homolog (S. cerevisiae)): involved in, IBA

Genes annotated directly: involved in, ISS; IEA; ISO (4):
Gcc2, Arl1, Sorl1, Ripor1

Genes annotated directly: involved in, ISO (4):
- Gbf1 (golgi-specific brefeldin A-resistance factor 1)
- Obsl1 (obscurin-like 1)
- Cog7 (component of oligomeric golgi complex 7)
- Gak (cyclin G associated kinase)

Further genes annotated to more specific terms (7):
Arl5a, Golph3, Arf1, Tmed10, Rab6b, Arl5c, Arl5b
